Organism: Homo sapiens
Source: Harmonizome dataset GO Biological Process Annotations 2025
Set type: biological process
Association: gene-biological process associations from curated gene annotations
Measurement: association by literature curation

Genes (10):
- PARP1 (poly(ADP-ribose) polymerase 1)
- PARP10 (poly(ADP-ribose) polymerase family member 10)
- PARP14 (poly(ADP-ribose) polymerase family member 14)
- PARP15 (poly(ADP-ribose) polymerase family member 15)
- PARP2 (poly(ADP-ribose) polymerase 2)
- PARP3 (poly(ADP-ribose) polymerase family member 3)
- PARP9 (poly(ADP-ribose) polymerase family member 9)
- TNKS (tankyrase)
- TNKS2 (tankyrase 2)
- ZC3HAV1 (zinc finger CCCH-type containing, antiviral 1)

Gene set: protein poly-ADP-ribosylation
The transfer of multiple ADP-ribose residues from NAD to a protein amino acid, forming a poly(ADP-ribose) chain. (Gene Ontology, GO_0070212)
Link: http://amigo.geneontology.org/amigo/term/GO:0070212
